# Mouse 238 L5 PT CTX

Organism: Mus musculus
Source: Enrichr library Allen Brain Atlas 10x scRNA 2021
Set type: marker genes of a cell type
Resource: https://portal.brain-map.org/

Up-regulated or higher (240):
2900026A02Rik, AC156026.1, Acbd6, Acsl3, Acvr1b, Adam11, Adam9, Ahsa1, Aifm3, Ak1, Ak6, Ankrd48, Anxa6, Arfgap3, Arhgef2, Armc8, Asap2, Asb13, AW549877, AY036118, B230217C12Rik, Bloc1s4, Bmal1, Bnip3, Bod1l,
Brsk2, Ca4, Ca7, Cbfa2t2, Ccdc136, Ccdc186, Ccdc92, Cd99l2, Chga, Chrd, Ckmt1, Cntnap1, Coch, Coro1c, Coro6, Cspp1, Cst3, Cttn, Cxxc4, Cyth3, Dctn3, Dcx, Dexi, Dgke, Dnajb5,
Dnajc24, Dtnbp1, Elf2, Ell2, Emx1, Esd, Esf1, Extl3, Fam20b, Fbh1, Fkbp3, Flot1, Fmn1, Fuom, Galnt1, Gars1, Gas6, Gcc2, Gclm, Gemin7, Gk, Glmn, Glrx, Gm10600, Gm30648,
Gnb5, Gtf2ird1, H2az2, Hapln4, Hcfc1r1, Herc4, Herpud1, Htr2a, Ifngr2, Ing2, Irf2bp2, Isca2, Jpt1, Kat14, Kif16b, Lamtor4, Lasp1, Ldhb, Lgi3, Lrch1, Lrp12, Lrrc49, Lrrc8b, Lrrc8c, Lrrtm1,
Lrtm2, Lysmd2, Manf, Map3k10, Mark1, Mast1, Mcrs1, Med9, Mgst3, Mia3, Mindy3, Mkrn1, Mme, Mosmo, Mpv17l, Mrpl14, Mrpl21, Mrpl34, Mrpl42, Mrps5, Mrs2, Msrb1, Mtln, Nab1, Nap1l2,
Napa, Naxe, Ndufa1, Ndufa3, Ndufb2, Ndufs5, Nefm, Nfkb1, Nipal3, Nkiras1, Nr1d2, Nr6a1, Nrip1, Nudc, Nxf1, Pacsin2, Paqr9, Park7, Pde6d, Pdlim7, Pdzd2, Pdzd8, Pigyl, Pink1, Pip4k2a,
Pitpnm1, Plcb4, Polr2j, Polr3k, Ppib, Ppp1r11, Ppp1r7, Psma1, Psma3, Psmc2, Psmc4, Ptpn1, Rabac1, Rad23a, Raf1, Ranbp1, Rarb, Rbfa, Rbm41, Rgma, Rhobtb2, Rhobtb3, Rnf115, Rnf13, Rps19bp1,
Rxylt1, S100a10, Sac3d1, Scarb2, Secisbp2l, Septin6, Sfxn3, Sfxn5, Sgk1, Sh3glb1, Sigmar1, Slc20a1, Slc60a1, Slc6a15, Smim12, Smim45, Snapc5, Snhg6, Snrpb, Snrpb2, Snrpd1, Sod1, Spata31f1a, Spcs1, Spryd7,
Ssb, Ssx2ip, St3gal3, Strap, Syndig1, Syt9, Timm17a, Tlcd4, Tlnrd1, Tmem160, Tmem184c, Tmem33, Tmem59l, Tmem63b, Tmem65, Tollip, Trappc1, Trir, Tsc22d3, Tspan14, Tspan17, Tspan33, Tstd3, Ttl, Tubb4b,
Tvp23b, Uap1, Ube2q2, Uqcrb, Uqcrc2, Vwa5b2, Wdpcp, Wls, Wwtr1, Yeats4, Ypel2, Zfp260, Zfp326, Zfp445, Zfp644

Down-regulated or lower (17):
Mmp16, Lrrtm4, Gria3, Zeb2, Chrm3, Pde4b, Cntn4, Stxbp5l, Csmd3, Pea15a, Snca, Enox1, Chl1, Slc35f1, Sorbs2, Etl4, Ncam2
